Organism: Mus musculus
Source: Enrichr library MGI Mammalian Phenotype 2017
Set type: genes associated with a phenotype

Genes (28):
Nkx3-2, THUMPD3-AS1, Prss3b, Fkbp8, Sp8, Hoxd11, Nacc1, Dll3, Pax1, Nrbp1, Tbx18, Lrp5, Dact1, Fat4, Gnai3, Scube3, Pyy, Tbx6, Lrp6, Pyroxd1, Axin1, Camk1, Lfng, Zmpste24, Sox11,
Dchs1, Dmrt2, Igf2

Gene set: MP:0003049 abnormal lumbar vertebrae morphology
